Organism: Homo sapiens
Source: Enrichr library Rare Diseases AutoRIF Gene Lists
Set type: genes associated with a disease
Resource: https://amp.pharm.mssm.edu/geneshot/

Genes (113):
CASP3, CD40, HLA-DQA1, CXCL12, NMS, ITCH, AVP, MTR, REN, MAL, CD19, CNTF, CD38, MPO, GAN, MBP, MME, CXCL13, GAL, ANG, PML, PTS, STH, GFAP, HP,
CD28, PTGS2, C2, MOG, BDNF, RPE, HLA-B, APP, MARCO, CD27, HLA-A, IL6, AQP4, CD59, BOLL, CD68, GCA, ICAM1, PRKN, FOXP3, CD4, STAR, AQP1, COIL, CXCR3,
HLA-DRB1, MARS1, TG, OSCAR, ABR, KIT, ERG, ACR, HLA-DPB1, HCRT, ATM, PSD, S100B, IL17C, NAPB, C7, CCL5, CPD, POLE, C3, ACE, TNFRSF1A, BAX, BCR, UBC,
CHI3L1, CD52, RHO, AFP, CD14, APCS, SSB, ARC, HLA-DQB1, HMGB1, CD80, CXCL10, CIC, POR, CCR5, MAK, VIP, CCL2, CRP, MAG, PIP, TNFSF13B, MSC, BAD, ABO,
TNF, CTH, IL10, IL21, SIRT1, C6, MOK, AIF1, C5, POMC, DPYSL5, TPO, SRI

Gene list: Optic neuritis
